# familial adenomatous polyposis 4

Organism: Danio rerio
Source: Alliance of Genome Resources disease annotations
Evidence codes: IEA electronic annotation

A familial adenomatous polyposis characterized by the development of multiple colonic adenomas in adulthood, often with progression to colorectal cancer and that has material basis in compound heterozygous mutation in the MSH3 gene on chromosome 5q11.

Associated genes (1):
- msh3 (mutS homolog 3 (E. coli)): implicated via orthology, IEA based on MSH3 (Hsa)

Identifier: DOID:0080412
Synonyms: FAP4; MSH3-RELATED ATTENUATED FAMILIAL ADENOMATOUS POLYPOSIS
Parent terms: is a familial adenomatous polyposis; is a autosomal recessive disease
